Myod1 (myogenic differentiation 1)
Mus musculus, TFLink, small-scale evidence

Targets (51):
- Myh7b (myosin, heavy chain 7B, cardiac muscle, beta): chromatin immunoprecipitation assay, inferred by curator [GTRD, TRRUST]; PMID 29087512, 27924024, 22638570
- Myl2 (myosin, light polypeptide 2, regulatory, cardiac, slow): chromatin immunoprecipitation assay, inferred by curator [GTRD, TRRUST]; PMID 29087512, 27924024, 8589760
- Ankrd2 (ankyrin repeat domain 2): chromatin immunoprecipitation assay, inferred by curator [GTRD, TRRUST]; PMID 29087512, 27924024, 23824195
- Igh (immunoglobulin heavy chain complex): inferred by curator [TRRUST]; PMID 29087512, 7958889; inferred by curator [TRRUST]; PMID 29087512, 7958889
- Acta2 (actin alpha 2, smooth muscle, aorta): chromatin immunoprecipitation assay, inferred by curator [GTRD, TRRUST]; PMID 29087512, 19269978, 27924024
- Atxn3 (ataxin 3): chromatin immunoprecipitation assay, inferred by curator [GTRD, TRRUST]; PMID 15233999, 29087512, 27924024
- Cdkn1c (cyclin dependent kinase inhibitor 1C): inferred by curator [TRRUST]; PMID 22740650, 18513743, 29087512
- Myl6 (myosin, light polypeptide 6, alkali, smooth muscle and non-muscle): chromatin immunoprecipitation assay, inferred by curator [GTRD, TRRUST]; PMID 27924024, 29087512, 1847512
- Sgcg (sarcoglycan, gamma (dystrophin-associated glycoprotein)): chromatin immunoprecipitation assay, inferred by curator [GTRD, TRRUST]; PMID 11179961, 29087512, 27924024
- Inpp5k (inositol polyphosphate 5-phosphatase K): chromatin immunoprecipitation assay, inferred by curator [GTRD, TRRUST]; PMID 27924024, 29087512, 20336382
- Bmp5 (bone morphogenetic protein 5): inferred by curator [TRRUST]; PMID 29087512, 8668207
- Myf6 (myogenic factor 6): inferred by curator [ORegAnno, TRRUST]; PMID 29087512, 26578589, 7852366
- Maf (MAF bZIP transcription factor): chromatin immunoprecipitation assay, inferred by curator [GTRD, TRRUST]; PMID 29087512, 27924024, 14521912
- Atp9a (ATPase, class II, type 9A): chromatin immunoprecipitation assay, inferred by curator [GTRD, TRRUST]; PMID 24535414, 29087512, 27924024
- Acacb (acetyl-Coenzyme A carboxylase beta): chromatin immunoprecipitation assay, inferred by curator [GTRD, TRRUST]; PMID 27924024, 29087512, 12642900
- Cdkn1a (cyclin dependent kinase inhibitor 1A): chromatin immunoprecipitation assay, inferred by curator [GTRD, TRRUST]; PMID 15254975, 18211587, 12105204, 27924024, 29087512
- Ccnd1 (cyclin D1): chromatin immunoprecipitation assay, inferred by curator [GTRD, TRRUST]; PMID 29087512, 20940258, 27924024
- Cdo1 (cysteine dioxygenase 1, cytosolic): chromatin immunoprecipitation assay, inferred by curator [GTRD, TRRUST]; PMID 15572127, 29087512, 27924024
- Des (desmin): chromatin immunoprecipitation assay, inferred by curator [GTRD, ORegAnno, PAZAR, TRRUST]; PMID 26578589, 8062833, 18971253, 27924024, 29087512
- Myf5 (myogenic factor 5): chromatin immunoprecipitation assay, inferred by curator [GTRD, TRRUST]; PMID 29087512, 1330322, 27924024
- Sp7 (Sp7 transcription factor 7): inferred by curator [TRRUST]; PMID 18372333, 29087512
- Zbtb18 (zinc finger and BTB domain containing 18): chromatin immunoprecipitation assay, inferred by curator [GTRD, TRRUST]; PMID 20059953, 29087512, 27924024
- Cdon (cell adhesion associated, oncogene regulated): chromatin immunoprecipitation assay, inferred by curator [GTRD, TRRUST]; PMID 15572127, 29087512, 27924024
- Cdh15 (cadherin 15): chromatin immunoprecipitation assay, inferred by curator [GTRD, TRRUST]; PMID 20334626, 29087512, 27924024
- Myog (myogenin): chromatin immunoprecipitation assay, inferred by curator [GTRD, ORegAnno, PAZAR, TRRUST]; PMID 17562853, 1659574, 26578589, 20026653, 18971253, 27924024 and 2 more
- Arnt (aryl hydrocarbon receptor nuclear translocator): chromatin immunoprecipitation assay, inferred by curator [GTRD, TRRUST]; PMID 29087512, 9733792, 27924024
- Smtnl1 (smoothelin-like 1): chromatin immunoprecipitation assay, inferred by curator [GTRD, TRRUST]; PMID 29087512, 21352594, 27924024
- Ppargc1a (peroxisome proliferative activated receptor, gamma, coactivator 1 alpha): chromatin immunoprecipitation assay, inferred by curator [GTRD, TRRUST]; PMID 19522704, 29087512, 27924024
- Aldh1a1 (aldehyde dehydrogenase family 1, subfamily A1): chromatin immunoprecipitation assay, inferred by curator [GTRD, TRRUST]; PMID 8382796, 29087512, 27924024
- Trp73 (transformation related protein 73): inferred by curator [TRRUST]; PMID 16007124, 29087512
- Sgca (sarcoglycan, alpha (dystrophin-associated glycoprotein)): chromatin immunoprecipitation assay, inferred by curator [GTRD, TRRUST]; PMID 18078839, 29087512, 27924024, 16797743
- Reck (reversion-inducing-cysteine-rich protein with kazal motifs): chromatin immunoprecipitation assay, inferred by curator [GTRD, TRRUST]; PMID 16007210, 29087512, 27924024
- Ifi204 (interferon activated gene 204): inferred by curator [TRRUST]; PMID 10958697, 29087512
- Crebbp (CREB binding protein): inferred by curator [TRRUST]; PMID 10744749, 29087512
- Igh-VJ558 (immunoglobulin heavy chain (J558 family)): inferred by curator [TRRUST]; PMID 29087512, 7958889
- Itga7 (integrin alpha 7): inferred by curator [TRRUST]; PMID 16129691, 29087512, 8798472
- Selenow (selenoprotein W): chromatin immunoprecipitation assay, inferred by curator [GTRD, TRRUST]; PMID 20956524, 29087512, 27924024
- Atp6v1e1 (ATPase, H+ transporting, lysosomal V1 subunit E1): chromatin immunoprecipitation assay, inferred by curator [GTRD, TRRUST]; PMID 8382796, 29087512, 27924024
- Actc1 (actin, alpha, cardiac muscle 1): chromatin immunoprecipitation assay, inferred by curator [GTRD, ORegAnno, PAZAR, TRRUST]; PMID 26578589, 18971253, 27924024, 8631961, 29087512
- Myl1 (myosin, light polypeptide 1): chromatin immunoprecipitation assay, inferred by curator [GTRD, TRRUST]; PMID 1658001, 27924024, 29087512, 1847512
- Dcx (doublecortin): inferred by curator [TRRUST]; PMID 12023284, 29087512
- Smad7 (SMAD family member 7): chromatin immunoprecipitation assay, inferred by curator [GTRD, TRRUST]; PMID 16880533, 29087512, 27924024
- Smarca4 (SWI/SNF related, matrix associated, actin dependent regulator of chromatin, subfamily a, member 4): chromatin immunoprecipitation assay, inferred by curator [GTRD, TRRUST]; PMID 29087512, 27924024, 20421421
- Rb1 (RB transcriptional corepressor 1): chromatin immunoprecipitation assay, inferred by curator [GTRD, TRRUST]; PMID 12665587, 7970718, 12105204, 27924024, 29087512
- Sdc1 (syndecan 1): chromatin immunoprecipitation assay, inferred by curator [GTRD, TRRUST]; PMID 8049475, 29087512, 27924024
- Barx2 (BarH-like homeobox 2): chromatin immunoprecipitation assay, inferred by curator [GTRD, TRRUST]; PMID 12486129, 29087512, 27924024
- Fosl1 (fos-like antigen 1): chromatin immunoprecipitation assay, inferred by curator [GTRD, TRRUST]; PMID 29087512, 27924024, 25006242
- Ccnd3 (cyclin D3): chromatin immunoprecipitation assay, inferred by curator [GTRD, TRRUST]; PMID 12105204, 29087512, 27924024
- Snai2 (snail family zinc finger 2): chromatin immunoprecipitation assay, inferred by curator [GTRD, TRRUST]; PMID 12023284, 29087512, 27924024
- Cdc6 (cell division cycle 6): chromatin immunoprecipitation assay, inferred by curator [GTRD, TRRUST]; PMID 20048262, 29087512, 27924024
- Ckm (creatine kinase, muscle): chromatin immunoprecipitation assay, inferred by curator [GTRD, ORegAnno, TRRUST]; PMID 2377600, 18211587, 1847137, 8999959, 26578589, 9690516 and 3 more
